cilium organization
Homo sapiens, Harmonizome dataset GO Biological Process Annotations 2025

A process that is carried out at the cellular level which results in the assembly, arrangement of constituent parts, or disassembly of a cilium, a specialized eukaryotic organelle that consists of a filiform extrusion of the cell surface. Each cilium is bounded by an extrusion of the cytoplasmic membrane, and contains a regular longitudinal array of microtubules, anchored basally in a centriole. (Gene Ontology, GO_0044782)

Link: http://amigo.geneontology.org/amigo/term/GO:0044782
Set type: biological process
Association: gene-biological process associations from curated gene annotations
Measurement: association by literature curation

Genes (231):
CCNO, CEP162, UNC119B, DCDC2, ERICH3, PTPN23, AHI1, FAM161B, WDR11, HOATZ, USP9X, TEKT1, CFAP43, CFAP126, TEKT4, RFX2, CC2D2A, CEP78, CPAP, CEP89, FBXW8, ROPN1, TTC21B, KIFAP3, PTGES2,
BBS2, MARK4, RFX3, PRICKLE1, FBF1, PCNT, CCP110, RAB34, FLNA, IFT122, TEKT5, HYLS1, RAB23, IFT22, HDAC6, NUDCD3, TEKT3, TTBK2, CFAP58, TMEM67, GSN, CFAP221, MKS1, CFAP47, ACTR2,
WDR35, CPLANE2, IFT27, DYNLT2B, MICALL1, RILPL1, PTPDC1, ATAT1, TTC17, CATIP, ABLIM1, ZNF367, EHD2, PARVA, ROPN1B, CEP20, ABCC4, MACIR, DYNC2H1, TXNDC15, MAP4, TEKT2, TOGARAM1, CFAP53, ARL3,
TCTN1, KIAA0753, IQCB1, NPHP3, TMEM231, BBS5, NUDT19, FHDC1, KIAA0586, OCRL, CEP19, TBC1D31, KIF24, DNMBP, RAB1A, CPLANE1, ACTR3, IFT25, CEP70, TCTN3, MCIDAS, ARF4, ARL13B, MNS1, CEP41,
CCDC15, CFAP54, FUZ, FAM161A, RRP7A, DYNC2I1, DYNC2I2, DNAAF1, EHD4, CFAP298, CCDC28B, AURKA, ODF2, TSGA10IP, B9D2, EHD1, IFT172, ADAMTSL4-AS2, IFT52, TMEM237, B9D1, DZIP1L, KIF3A, DRC2, ATP6V0D1,
RAB8A, RABL2B, ASAP1, KIF3B, PLK4, IFT70B, RTTN, CEP164, POC1B, AVIL, IFT54, LINC02610, PRKD2, IFT38, DISC1, CIBAR1, PTPMT1, SEPTIN7, BBIP1, IFT46, CEP250, DZIP1, KIF27, CEP126, ALPK1,
CFAP61, TMEM107, RAB8B, RILPL2, TCTN2, IFT81, CDC14C, DNAI2, WDR19, TRAPPC14, PIBF1, IFT43, CFAP20, NEDD9, SNX10, CCDC57, TTC29, TTC39C, FOXJ1, IFT80, OFD1, CILK1, IFT88, MKKS, CEP83,
TMEM216, IFT57, NHERF1, DRC9, IQUB, IFT74, STK36, GALNT11, BBS9, IFT56, IFT20, CFAP70, CEP131, RAB3IP, DNAH5, CCDC66, NME8, ATP6V1D, TTC8, BBS1, TMEM138, WDPCP, C2CD3, SEPTIN2, FNBP1L,
FAM149B1, CEP290, ARMC9, SCLT1, BBS4, TTLL3, POC1A, CCDC32, SNAP29, SPAG16, IFT140, ALPK3, WDR90, CDC14A, NEK1, EHD3, ARMC2, TMEM17, CFAP161, INTU, UBXN10, NOTCH1, BBS7, ABLIM3, CIBAR2,
RAB17, RPGR, SSX2IP, ARL6, PCM1, PLA2G3
